action potential
Pseudomonas aeruginosa PAO1, Gene Ontology annotations

A process in which membrane potential cycles through a depolarizing spike, triggered in response to depolarization above some threshold, followed by repolarization. This cycle is driven by the flow of ions through various voltage gated channels with different thresholds and ion specificities.

Identifier: GO:0001508
Parent terms: is a regulation of membrane potential
Aspect: biological process
Evidence codes: IBA biological aspect of ancestor

Genes annotated directly (1):
- PA1496 (potassium channel): involved in, IBA
